Organism: Homo sapiens
Source: Harmonizome dataset Roadmap Epigenomics Histone Modification Site Profiles
Set type: histone modification site profile
Association: gene-histone modification site profile associations by modification of histone near gene in cell or tissue
Measurement: histone DNA-binding by ChIP-seq

Genes (2163):
CD99P1, ATRX, BSN, ACVR2B, CEP112, GTF2H2C_2, BTBD6, COQ7, BAD, ARMC10, EDF1, ANAPC15, ASPM, CMC4, FTSJ3, CSNK2A2, DDX52, DTWD2, DKC1, ATP6V1H, ELP3, DOK1, ATF6B, DPM3, GTSF1,
BMS1, DDX60, DPY19L2P2, CDK20, CALCRL, HOXB2, ARIH2OS, GSTA4, DYNLT3, CNIH1, GSTT1, ARHGAP23, HMG20B, CCDC150, DHRS3, ING3, ATP1A1-AS1, ESR2, ACOT13, ACOT9, CA5BP1, C10orf71, ARID5B, DNAJC22, GINS1,
DDX12P, DMC1, CHAF1B, CEP131, CUX1, GNS, ING5, DNAL4, ASCC2, LINC02913, AGPAT5, CD109, ACER2, FOXM1, DBF4B, IMPDH1, ATP6V1F, ELP4, NDUFAF8, CEBPA, CENPH, CEP135, ATP6V1C1, EGR1, ARSJ,
APH1B, DROSHA, CLBA1, FBXW8, CFAP95, CNOT10, GJA3, DNAJC10, DCTN6, DSP, ACOX3, DCBLD2, IFIT3, ANTKMT, DDIT4L, EMC2, ABCD4, EPHA2, BST2, ALDOC, ANKS3, ILF3, AGBL2, DPF3, AP3S2,
CDC34, G6PC3, CYB5D1, ADRA2A, ASRGL1, FBXO38, FBXW9, B4GALT7, ANXA2, CDK19, CDC37L1, IMMP1L, CHM, FIGLA, ECE1, DCTPP1, CYB561D2, ELMOD2, AP4B1, HTT-AS, COLGALT1, ACY3, TENT5B, FIRRM, BLOC1S6,
CABYR, FH, CORO1C, CCT5, GCHFR, COPS8, ARL1, APEH, DGKH, GTF2F2, CDC6, ATAD3B, ETNK2, AFMID, CFAP206, CTDSPL2, YJU2, BCAS2, ALG6, ABCG2, CHMP1A, CAMK2N2, ABCB7, CWF19L1, ACER3,
AVPI1, GOLT1A, GMCL1, BAP1, CES2, CREG2, CAPS2, ATP6AP1, CDNF, CCDC149, EXOSC8, KNL1, NOPCHAP1, DEDD, EIF2AK4, ATP6V0A1, AP1G2, ALDH2, ATG10, DHRS11, CRCP, AUP1, CENPL, PPP3CA-DT, CEP63,
APLP2, CEP41, ADIPOR2, COQ8B, CKLF-CMTM1, IFT20, HACD3, INO80, DUS1L, EZH1, RTL8C, GPALPP1, HACD1, CROT, C21orf58, DVL1, BCL3, BSN-DT, DAPP1, DHRS12, AKT1S1, EBPL, CDKAL1, ADORA2B, FAM131B,
AOX1, HAGH, BSDC1, EIF4G1, BLVRA, FDX2, HMGCL, FBXO46, CHST2, CDK18, FAM76A, GTF3C1, ARID3A, CBFA2T2, ADSS1, CENPBD1P, EDC3, TMEM250, CALM3, DGKE, IL18RAP, NIPSNAP2, COPRS, CYB561A3, FOXP1,
DCAF17, PAXX, DOCK8-AS1, FBXL19-AS1, ELOVL1, C9orf40, BANP, ABHD1, DNAJC27, DNM1, GPR161, CDCP1, C19orf44, H2BC21, DCBLD1, TEDC2, DEFB129, MRNIP, FAM201A, COX14, HOXB4, DDX11L2, ARFIP1, ALG10, DNAAF5,
DPP9, DESI1, CEP126, ATP5MJ, ALKBH4, CHRNA5, CLIP2, DNAJC28, FAM222B, ADCY9, CERKL, IFT27, DYSF, GNG12, CSTB, ALG1, EMC7, CEP78, DTD2, CD52, ABHD17B, EMC6, FRZB, GPRC5C, GNAI3,
CCNT1, ERGIC2, LRRC8C-DT, METTL26, B3GNT9, DDX51, COMMD2, ANKRD36, CDK11A, ARRDC2, POFUT3, AOPEP, COMMD1, CWC25, CYB561, BICD2, B3GNT4, ABHD14A-ACY1, ANKRD42, FDXACB1, DEGS1, EPG5, ANKRD27, CEBPZ, GPD1L,
CDC20, CENPS, IGFBP6, ANKDD1A, ABCC5, GAB3, ARL2, CUTC, CKAP2L, FBXO10, CENPE, FSAF1, ANKFY1, CRELD1, CUL4A, SACK1D, SACK1H, CYRIB, FAM135A, GBP1P1, FOS, IKBKB, ARHGAP11A, CCDC14, B3GALNT2,
DLX2, C17orf100, MRM2, ERICH5, BCCIP, GALC, CFAP263, DONSON, COX19, LTAP1, PATJ, CA5B, GATB, GPT2, CHLSN, NOCT, EPHX2, NAXE, BICDL1, ACVR1C, BCL9, EPHB4, GSTCD, EXD3, DORIP1,
GSE1, BUD31, DIAPH3, ECHDC2, CHRAC1, INPP5E, H2BC5, DHX29, ATP5ME, BCL7C, CANX, BLOC1S2, GON7, EMG1, COPG2, CWC15, FAM91A1, TIMM29, HELZ2, FBXW7, FAT4, HCN3, BMP2K, GAREM1, EIF5A2,
BORCS7, IGF2BP1, SELENOI, ASAP3, CAPN5, ARB2A, HSBP1L1, ARFGAP1, CFAP119, FAM111B, ACAD10, SACK1F, HSPA6, GRHL1, CHCHD5, EFCAB12, CRIPT, TOGARAM1, ARMC9, HACD4, BRPF1, EHD3, DPYSL5, HGS, CHFR,
GLI4, ERCC6, GOLGB1, CD302, AMMECR1L, CMTM4, DDX54, IRF1, ARMCX5-GPRASP2, INTS5, DUSP3, ADAM9, HSPBP1, FZD4, AKAP5, ALG3, C3AR1, ACP1, ABHD6, FAM53A, TMEM266, FNDC3B, ANKRD36B, CH25H, CFAP90,
DNAJC4, ENPP5, MOSMO, FLJ13224, C11ORF48, AIFM1, DARS1, HDAC11, C5orf34, CAGE1, WASHC2A, CCT7, DHRS4, BCL6B, CCT6A2P, FAM86DP, FAR1, HILPDA, CREB3L4, PRMT2IP, AMOT, ANKRD35, ACADS, COG1, HEATR5A,
CHMP2B, HTR7, ARSK, GGA2, BACE1, ANAPC2, HSPG2, CXADR, GASK1A, C9orf85, AFAP1L1, ADCK5, EPHX1, AIRIM, ARL4A, ABHD14A, FAM110C, CDCA2, FOXD3, COPS2, BIN1, ASPSCR1, GRPEL1, CYP4F22, VPS35L,
GOLM2, IARS1, FRG1BP, CIAPIN1, IRAK1, TEPSIN, MTNAP1, CCNL2, ADK, ARFGEF1, DLX4, UTP4, EHD4, CCDC24, HIKESHI, CDKL5, INSIG2, COQ9, DNAJC19, GFPT1, PRXL2C, ERP44, ENAH, AKAP9, APBB1,
GNRHR2, FN1, GK, EXOC3, SLC49A4, HMGN2, FZD2, BOLA3-DT, ABHD11, FAM204A, CCDC6, PSME3IP1, GRAMD1A, ERBB3, DRAP1, HINFP, ADISSP, FHIP1B, CLEC12A, GADD45G, DUSP2, HYCC1, FTCDNL1, AGK, GRAMD1C,
CC2D2B, INCENP, INTS12, EMP1, EPC1, CAPN15, DPP7, ACYP1, GNPAT, GRB2, INTS10, POLR1G, BRCC3, H4C4, ERICH1, AP3B2, AMIGO1, GSAP, FANCG, ARMC2, ERI2, CAMLG, DNPH1, CCNJ, DENND3,
ACTR5, CAMK1, BRME1, GGT7, ENDOD1, DHX57, EFNB1, CSTPP1, H3C6, GPX1, CFAP36, DLEU1, COMT, COCH, CFAP58, BRD9, C1orf162, ACAA1, CYCS, HDGFL2, DCLRE1A, ERCC6L, GLS2, HS3ST1, BOLL,
CD7, EMC4, FLYWCH2, E2F8, FERRY3, ARHGAP1, CLDN12, DNAJB5, IL12RB1, ERBB2, FARS2, MAIP1, EPM2A, IMPA2, CCNG2, ARAF, ASB1, GINS4, FNDC3A, EVI5L, CLCN3, CASP8AP2, RMP64, CKS1B, FBXO47,
DNAH3, DHDDS, ELOF1, FGGY, GTSE1-DT, GPC5, FEM1A, DDX20, GUF1, HIRA, CENPP, IDH3G, C8orf58, QNG1, COQ4, FEZ2, CRIP3, IMP4, HSP90B1, FDPS, DENND5A, SAMTOR, GPER1, FAU, HSPA14,
ECE2, C1RL-AS1, FAAP24, HIGD2A, CHTF18, GAS2L3, FGFR4, IFIT1, PEX39, CCKBR, C2orf69, GHITM, C10orf55, CENPS-CORT, CDKL2, IFITM2, DIPK1A, COA4, DCUN1D3, UQCC6, FAM86C2P, CR1L, C1QTNF1, ADAMTS6, DMAC2,
DGCR2, CHAMP1, BDNF-AS, B3GALNT1, ADGRB2, ADAM8, TSLIG2, IFNLR1, C18orf54, EDEM1, ANO10, FLT3, ATP1A3, CEP152, CUEDC2, EBNA1BP2, CABLES2, ARHGDIA, FAM168B, COPZ2, C1GALT1C1, CFAP43, CDKN2B, GLCE, BRI3,
AUNIP, HARS1, AGO3, DERL3, B3GNT5, ANAPC7, COX5B, ACAD9, CIMIP6, FLCN, HSCB, CCDC63, ADRB1, AARSD1, FAHD1, DPH6, DCTN5, ATG16L2, HTT, EIF3I, AXIN1, HERC5, AIG1, ELAVL2, FCHSD1,
DNAH7, ATAD5, BPHL, CHIC1, CNEP1R1, DMXL2, FSCN1, CEP350, GOLGA8A, CCDC144BP, GNA12, GLT8D1, ARHGAP22, DNAH10, DDHD2, FBXL20, CERS2, BOLA3, DTX4, FGD3, AGO1, CLCN5, GPC2, CAND2, IPPK,
CENPF, CLSTN3, IQCH, ENTPD7, B4GALT6, EP400, C1orf74, COQ5, ARHGAP10, ATAD3A, C12orf43, BCAP31, EXOSC7, DIS3, CIPC, DNAAF19, GMPPA, IGSF9, RAMAC, HROB, CCS, ARAP3, FBXL17, C5orf15, ANGPTL4,
CEP162, EXD2, CITED4, DNAJC17, BTBD8, HECTD3, ERMAP, C16orf95, MIGA2, BORA, ANXA4, FMN1, ALDOA, YJU2B, MIMS1, CNP, ATP1B2, FGF14-IT1, CHCHD7, GALNT3, FBXO16, GTF2H1, CPNE2, DFFB, CENPK,
EPS15L1, ABCG4, DHDH, EEF2KMT, EPHX4, GRK4, ING4, C7orf57, CCDC137, ADPRS, ANKIB1, ATP5PF, ATP6V0C, TOP6BL, BATF2, ELL3, C1QBP, IFT22, HSDL2, DBNL, GPR135, ANKRD63, AHCYL2, ALDH1B1, AP1B1,
ATP5MC3, GGH, COX10, CDK2AP1, GLB1, ANKRD16, DCAF6, ABCD3, HCCS, PSMA3-AS1, DNAAF4-CCPG1, CCDC124, FUS, BRAP, FAM131A, ADAM15, NIBAN1, CPD, ERP29, DHCR24, ACTR6, FST, APRT, BBS9, CFAP210,
CSGALNACT2, FCHSD2, EBP, CYTH2, BRD7, CCPG1, DPY30, GBP2, ALOX5, GOLGA3, GAB1, BABAM1, DLGAP5, DHFR2, DSN1, CWC22, DUSP19, EID3, ELOVL4, AMER1, CCDC38, EIF2AK2, GLIPR1, CASC3, EOLA1,
BCL2L12, FANCE, ARL2-SNX15, PUDP, C14orf132, AEBP1, CMTM8, G0S2, FRG1, ZNF473CR, GORASP1, GKAP1, HMGN4, CERS4, B4GALNT1, MISO1, C1orf115, DACT1, C5orf63, GCA, CLCF1, GLYATL1, ILF2, ERG28, GOLPH3L,
BMAL2, FKRP, AK7, G6PD, HELLS, DBT, GALNT2, AMPD3, HDAC6, DHODH, ATMIN, DMXL1, CMPK2, CD99L2, AP4S1, GREM2, HSPA13, CACUL1, QTGAL, FMO5, EXOC1, HCG4, ARAP1, HOOK3, CCDC181,
FAF1, CYFIP1, ACOXL, BBS5, CSAD, ALG14, BEND6, HECTD1, ALS2, ARHGEF16, ATP6V1D, C16orf46, GALNT10, HASPIN, ATOX1, CCDC138, CCDC61, CARM1, HUS1, CADM4, CTTN, GTSE1, VMA22, BBLN, CENPA,
DGCR6, AQP11, ABLIM2, ASF1B, DACT3, CHCHD2, DERL2, ACHE, CWF19L2, ASPHD2, CWC27, ARL6, GPR137B, EMSY, COPS4, ELMOD1, HSF1, CAPN10, DNM2, CYP3A5, DNAJC27-AS1, ATXN7L1, FOXP4, CEP290, CELSR2,
IBA57, ICE2, CCDC152, DGKA, DNAAF9, ID2, DNAJC18, FIGNL1, GTPBP8, HOXD1, CMTM2, NALF1, COQ3, DIXDC1, ANTXR1, INTS8, CCDC180, AGGF1, IFT52, CAPZA2, HOMER1, CCT6A, FBXO5, GPR3, DNPEP,
EFCAB10, CYBA, EFCAB13, AVEN, C22orf23, DDX41, EPB41L5, BRIX1, FAM86C1P, FAM185A, BIN2, COMMD9, ANKRD18DP, AKT2, FAM174A, AP1M1, GNG7, ANKRD20A5P, GTF2H2C, CEP83, C12orf60, EPS8, ADRM1, GNAZ, DUSP18,
DDX59, APBB3, HAR1B, DUSP4, B9D2, ALDH6A1, ACY1, RADX, FOSL1, GSTM4, TWNK, CPSF4, CYC1, MRPL58, DAGLB, CDS1, CCDC34, IFT81, HARS2, CYP26B1, ACIN1, GET4, CEP104, ADPRM, DCDC1,
CPNE8, ARHGAP5, EPOP, IL17RE, SPRING1, GUSBP2, ADI1, DYDC2, GMFB, CACTIN, HCG11, HOTAIRM1, CDK5RAP3, DLX3, DDX11, DHX38, IKBKG, DNASE2, ANKRA2, GRWD1, AK8, BCL2L10, DOCK9, H2BC14, AIM2,
GIPC2, C1orf122, ATE1, HAUS5, CDC42BPB, ARHGEF40, EML5, C7orf25, SGF29, IFT122, SPACA9, AFTPH, ARL16, AKAP10, HAX1, FKTN, ABL2, DUSP22, BORCS7-ASMT, BOLA1, CCDC169, DOCK3, ABTB2, DISC1, COX11,
GEM, HES4, EVA1C, GGCT, ACCS, ETNPPL, SVBP, FBXO21, H2BC26, CCDC92, ARHGAP33, GOLGA7, HACL1, CPXM1, CAMKK1, FAM13A, ANKRD28, ARHGAP21, ATP5F1A, HOXB13, GAS2L1, BTBD9, CSF2RA, FUBP3, MINDY4,
CZIB, CGREF1, TLCD3A, ART5, DDI2, AKAP11, EFNA4, DNA2, ERGIC3, ASL, ALDH18A1, DNAJC14, FAS, SIRAL1, ENPP2, IRAK2, CD226, FHIT, BEND5, GPKOW, HS2ST1, FNIP2, BATF3, CS, DPY19L3,
BCAT2, C1QL4, GART, C2orf76, F2RL1, DYDC1, IFT57, CACHD1, BANK1, FCF1, FHL1, EID2B, GOLGA2, EXOG, GDPD5, AAGAB, ERLIN1, NOP53, CENPU, ANKRD6, ATP13A2, C11orf91, HYI, AMDHD1, APAF1,
EFHD1, HCG25, CYB5R5, COA5, CRELD2, HERC3, ATXN7L2, HCFC2, HINT3, HAAO, TSLIG3C, BCAS3, ABAT, GTPBP10, CFAP410, FUCA1, FBF1, GLRX5, CMPK1, FTL, CD37, DPY19L2, BIK, FSD1, C11orf65,
GLB1L2, GMPR, CGN, GYS1, BTF3L4, ARL15, ASB3, FAM149B1, CASK, WHRN, AMN1, CKAP4, BRCA2, ALDH5A1, EXO1, PALM2AKAP2, DPYD, BBS1, GPR157, CATSPERE, FBXW11, DET1, HLA-L, ANTXR2, ENDOV,
ICAM1, GRIPAP1, AHSA1, CEP55, ADAR, DGAT2, CACNB4, ARL5C, CBLN3, EIF2S1, ADAMTS1, CHCHD6, COQ8A, CHN1, ERI3, RTL8A, EEPD1, FNBP1L, INPP1, GAA, BUB1B, SLF1, ARL6IP1, DSCC1, APLF,
CHD8, ABRAXAS1, CDK5RAP2, EAF2, DEPDC7, INPP5K, GOT1, ARHGEF9, ACAD8, HOXA11-AS, GABARAPL1, DNAJB2, GCLC, CSRP2, CYP4V2, CDC23, CLEC14A, ANXA3, ABHD14B, ABCC4, FADS3, BTN2A3P, GSTM1, IL18BP, ANXA7,
BAG2, NKAPD1, APPL1, CCDC169-SOHLH2, CDC123, INPP4B, ASCC1, FAM151B, BLK, DOLK, ERCC8, CHMP4A, HELQ, CHD9, CCDC136, ARL10, C3orf80, DNMT3A, HACE1, AXDND1, APEX2, FMNL2, DNMBP, AP1S2, CCNB1,
CLDN1, GUSB, CC2D2A, CRYL1, GEN1, COPA, HEBP2, GAPDH, ECI2, CSNK1G1, GUSBP5, FCSK, ZNG1B, ARHGAP11B, IKZF3, CNOT3, COPS6, HPN, CXCL3, BEX4, IPO9, GTPBP4, ICMT, CEP89, GMDS,
INGX, FIG4, AHR, ESPN, AASDHPPT, GM2A, FAF2, ABHD18, HMGB2, GBP4, C18ORF21, GUSBP1, APOC1, GTF2F1, C11orf96, FOXP2, GSN, C4orf33, GK5, APIP, ARL2BP, ACTR10, ALG10B, CDCA7, ENGASE,
COL23A1, DCUN1D1, IFI27L2, ECD, ETS2, ETF1, C2orf42, C11orf24, HPDL, HIP1, CLIC4, COL6A4P1, FAM114A2, CDK2, GRHPR, FCRL6, DTX3L, AHCTF1, AHDC1, ELMOD3, FAM229B, CCNE2, GFER, ATPSCKMT, GLIPR2,
HDAC3, CARD19, HEATR6, GPRC5A, FLII, CENPO, FAHD2A, FOXO4, ADAM17, EIF1AY, DRC4, ETFDH, ELAC2, FAM217B, APEX1, RRM2, EIF3J, GPSM2, ATP6V0E1, GAN, GORAB, CSTF2, CREBRF, CYP2U1, CFAP276,
C19orf47, ACAT2, HPCAL4, GPR137C, GSTZ1, GPRASP3, CCDC85C, CIMIP5, ATP7B, ANKRD31, CLPTM1L, BBOF1, EXTL2, CLSPN, FAM156A, CSRP1, C19orf73, ATP8B3, CALCOCO1, HSPA4, APBA3, BTBD3, CRABP2, H2AC25, BRF2,
ALKBH8, ICAM5, IPO7, ICA1L, ATP5MC1, HHLA2, CRK, ATP8B2, ARL11, CLGN, CCDC57, HABP4, DTNBP1, HNRNPA1L2, DDOST, D2HGDH, CHST14, GAD1, IGSF3, DUSP23, ERVK13-1, DCAKD, COMMD3-BMI1, CTNNBIP1, H2AC20,
ARL6IP6, IFT74, DCTN4, NICOL1, HID1, DEF8, FICD, GSTO2, ATP6V0D1, FASN, DDX10, BMPR1A, CALR3, CCT6B, DDX42, CDADC1, ARHGAP18, DLX1, ETFA, DBF4, ANO6, ALYREF, CEACAM1, ARC, FAAP100,
AREL1, GINS2, ABL1, COPZ1, CLN6, AMFR, GCSH, DCAF10, HEXA, EHMT1, CLHC1, FERMT2, ARHGAP20, DRAM1, DCXR, DRC9, RUSF1, EAF1, CCDC82, EXOSC1, ETV7, GHDC, FER, CTSH, COMMD5,
BMF, GINS3, HIRIP3, INIP, FAM47E, EHHADH, ASB13, ING2, EPHA4, FUZ, C3orf62, CNPPD1, DCUN1D5, CRTC1, HSD11B1L, EFNA1, CCDC107, DAPK2, COPE, FSD1L, HSPA9, DNASE1L1, CORIN, DNAJC13, GPR176,
CHPT1, IFT88, DNMT3B, ATG4A, C1R, FAM89A, EFR3B, FRRS1, CLTB, ASXL2, BTD, FAM216A, LINC03033, CIAO2B, ERCC4, ARHGAP31, FBXO25, GLE1, CADM1, EIF2AK3, CIDECP1, INKA2, CRADD, GOSR1, APOBEC3C,
INSM2, CFAP20DC, INTS13, FBXL6, ASB16-AS1, SLC71A1, CCNF, DAB2, CHSY1, DOK4, CEP76, GBA1LP, ARHGAP45, DLAT, CCNB2, IL6, FEN1, HFM1, EEFSEC, FN3K, BHLHE40, HSD17B4, BRMS1L, CHAC2, INPP5F,
CTH, CCDC175, CD59, ABHD10, SLC71A2, YWHAH-AS1, FKBP9, AARS2, EVA1B, ATP9B, INPP5B, ARRDC1-AS1, ADCK1, DTD1, GPATCH3, ERH, CLPB, H2BC18, HP1BP3, DXO, ADSL, COX7A2, BET1, C1orf220, CERCAM,
CXCR1, ECHDC3, ATF4, CACFD1, ZFTA, ILDR2, FBXO30, ARHGAP12, ALAS1, GAS2, ACVR1, FXYD2, DMAP1, COX15, AP1AR, HBEGF, CDC26, ABT1, BCKDHB, CPQ, H2AC17, DENND2C, CBY1, CXCL16, DARS2,
DMAC2L, GAS5, CLCC1, DZIP1L, DNAL1, HELZ, ACBD4, ANKMY2, DOLPP1, SMIM29, ALDH3A2, CALY, GGN, GTF3C4, AGBL3, RNF32-DT, ATP5PB, H4C16, EOGT, CDKN3, ACAD11, GAS6, DSEL, DPCD, CHAC1,
CFAP57, C11orf68, CREG1, GPR132, ABHD13, CALCOCO2, HIPK2, VPS26C, IP6K1, EFTUD2, CCNYL1, BCDIN3D, COPB2, COL19A1, CLU, ATP10D, DDB1, C12orf56, ARHGEF18, DDX49, FAM167A, PRXL2B, ALOX15P1, CXorf58, GAS1,
ARMC6, CLTCL1, FKBP15, CHCHD10, CTTNBP2NL, CRISPLD2, AP1G1, COMMD10, CHTF8, GALNT4, IMPA1, PRXL2A, IFT25, DYNLRB2, CD8A, TMEM132E-DT, CCDC43, GTF3C3, AURKAIP1, ARFGEF3, CD58, CAPRIN2, CFAP70, CMSS1, HEXIM2,
HYAL3, F5, FBH1, H2BC17, FAM120A, EIF4E1B, HSF4, ETV4, ENDOG, ALDH9A1, C19orf25, CTBP1, DNTTIP1, CCT4, CCDC174, ERICH6, ENTPD3, BYSL, COPS5, ANGEL2, GJC3, ANKS1A, ARFGAP3, DNAJA3, HES1,
GLG1, GLDC, HOXC9, BZW2, BBS12, FHIP2B, DDX50, HDAC1, APOOL, CHCHD1, REX1BD, CKLF, PAK6-AS1, FBLN7, FAM218A, DYM, CLCN7, CAMKMT, LINC02875, DIMT1, IFI30, DUSP12, GALE, AKAP7, CAMSAP3,
GIT2, ACYP2, ACAP1, CRYZL1, CEP295, HECTD2, FAM86EP, CYB5R1, GPATCH4, CRIP2, CFAP69, ABCB10, HADHA, DTYMK, FARP2, CCDC134, GINM1, RTRAF, CDIN1, GTF3C2, IDNK, GARS1, ABTB1, C9orf43, CYP51A1,
CASTOR3P, ACAP3, FANCM, HSD17B14, ATG3, VCF1, FMO4, ATPAF2, FAM221B, ATP1B1, ANKRD45, CORO2A, GALK2, HIBCH, ABHD15, C5orf22, ANXA2R, HECTD4, ACOT8, ADGRL1, ACADSB, EEF1G, CETN4P, EXOC5, EIF2B2,
HEXA-AS1, CCDC159, C15orf40, CD40, CDPF1, IRAK1BP1, ATG13, EXOSC3, AK9, EIF6, FAM161B, DHRS7, KICS2, HLCS, ARMC3, COG4, BDH2, HPSE, CERS6, EGR4, H2AC14, C5orf52, AP1S3, ZFTRAF1, CHERP,
CITED1, PHETA1, CECR3, EPHA1, C14orf119, COMMD4, APOO, CRACR2A, ANKRD33B, GPN3, CHUK, FLVCR2, DHX35, LY6S-AS1, DHX33, HSD17B7, BEX2, FECH, CNPY4, EEF2, EIF5B, CTNS, ANXA5, ERAL1, DAP,
EEF1B2, EMX1, CAAP1, CDC73, AMACR, HES5, BCKDK, GSS, C1orf53, CDC45, HAGHL, C2CD2, DPP3, CETN3, ADAMTSL5, H4C3, CYB5B, BRD8, CPOX, RTL8B, DDX31, ERCC5, GATAD1, CEP250, ADPGK,
CDK1, FDXR, GID4, ALKBH6, AARS1, EXOSC5, GYG1, C3orf52, DDX19A, FBXO41, ARSA, CFDP1, ELOVL3, IDH3A, DNAH6, ALG8, HMSD, C4orf36, HPS5, CLC, AP5Z1, CCAR1, DRG2, HS1BP3, ERCC2,
ATF5, ARIH2, GFM2, EPHB6, ADRB2, FAM66B, FAM3A, KYAT1, CCDC47, FSIP1, BROX, HADHB, ASAH2B, ANP32B, GOLGA8B, COMMD3, FAM162A, BCS1L, DIS3L2, CYB5A, C4orf46, CEP70, EFCAB6, INAFM1, DHRS4L1,
C8orf33, FOXRED2, AGTPBP1, DERA, PHAF1, GIPC1, CENPW, FLJ30679, CCDC28A, BTRC, IGHMBP2, DDX55, APOM, CFAP298, ATP6AP2, GBGT1, FAM50B, SPINDOC, CCDC83, GPAT4, FANK1, BMAL1, CDON, ARFIP2, HMCN1,
FRAT1, INTU, HMGCR, CD72, ADGRB3, CDK11B, GLIPR1L2, ADAT2, GNPDA2, CBX2, INO80E, DEPDC1B, HSF5, HES6, FNDC11, QTMAN, DHRS7B, IFTAP, INTS15, DPM1, INKA1, HDGFL3, HYKK, EFCAB7, ARVCF,
C1orf56, APBA1, FADS2, CEP170B, EIF4E2, GFOD2, COPG1, DGCR8, HIC1, CLSTN1, GAMT, IL3RA, CENPM, CYP39A1, FAM220A, CPSF7, ARHGEF2, CEP57, EFNB2, BPGM, CAMTA2, FGFR1OP2, EIF2S3, AKR7A2, CAT,
IPO13, ESPL1, ARHGEF6, CSTF1, CDKN1C, IL12A, GPRC5B, EMC3, CD2BP2, CPE, IFT38, RIMOC1, SPOUT1, HSP90AA1, ARID4A, CDKL1, GPS1, CCDC13, CPLANE1, BMS1P4, BRWD1, CEP164, ANKRD49, ARHGEF37, ARMC5,
DNAAF8, GAS7, ACACA, ARMCX4, BPNT1, CLN5, ANAPC1, ENHO, ALDH4A1, CCDC163, GEMIN8, CBX7, CHRNA6, CLOCK, FAM131C, AMOTL2, CRTAP, ATF2, CCRL2, CFAP61, C10orf88, BARD1, DHX34, DCAF4, BABAM2,
TASOR2, CAMTA1, GUSBP4, FANCB, CYB5D2, ERMARD, ARFGEF2, FAM168A, CINP, ENKUR, DZIP3, CEP19, HSD17B7P2, GATD3, ANKEF1, DYNLRB1, GDF10, CA13, EPSTI1, FUNDC1, HPGD, CDKL3, GTF3C6, FAM221A, DCAF8,
IFIH1, HOPX, DHX30, HJURP, BBS4, IQCB1, AIDA, EIF3D, CEP72, STMP1, ID1, HPRT1, IFT172, CDCA4, GMPPB, CYP2J2, CCNA2, CPEB3, DEPDC1, CNPY1, FAM13B, CROCC, HOXB9, CCDC39, ESYT3,
ADCK2, ICAM3, AP5M1, DHFR, BRF1, FAM81A, CTSF, CNTNAP1, ENY2, BBS7, GPAM, ARHGEF39, CC2D1A, CIT, GRM8, IDS, BLM, ATRIP, HMMR, EOMES, ACOT7, FZD5, ABCD1, ABCA5, ABI2,
ATP5F1D, CPPED1, IL15, BUB1, HLF, DISP2, CLIP4, INTS4, DAP3, WASHC3, CD320, HNRNPH2, CCDC122, FBXL18, GSTP1, CETN2, DENND6B, CLYBL, GEMIN6, DEMA1, DOC2A, GPX3, CEP68, ANKRD26, CRYZ,
ERCC3, CTDSP1, HERC6, GNMT, FAM3C, DTWD1, ENKD1, HIGD2B, DDX23, ADPRH, COG6, ANKLE2, HARBI1, DNAJC24, FAM161A, LINC02693, FBXO45, ERLEC1, ENOX2, CNTROB, DYNC2H1, SLC71A3P, DBI, ARG2, ACLY,
ARIH1, CNKSR2, FBXL13, HLA-H, HOMEZ, ENTPD5, B9D1, BRCA1, IFIT5, GSK3A, IL1RAP, CDH24, HDX

Gene set: H3K4me3_CD8 Memory Primary Cells
